Organism: Homo sapiens
Source: Harmonizome dataset PFOCR Pathway Figure Associations 2024
Set type: pathway
Association: protein-pathway associations extracted from figures in published literature
Measurement: association by literature curation

Genes (7):
- CERK (ceramide kinase)
- CERS1 (ceramide synthase 1)
- CERS2 (ceramide synthase 2)
- CERS3 (ceramide synthase 3)
- CERS5 (ceramide synthase 5)
- GAL (galanin and GMAP prepropeptide)
- SMS (spermine synthase)

Gene set: PMC3205276__F1
Biosynthetic pathway of sphingolipids consisting of free long chain bases (top row), which are N-acylated by several CerS enzymes to form dihydroceramides (upper row of octagons) (Pathway Figure Optical Character Recognition, )
Study: PMC3205276
Link: https://pfocr.wikipathways.org/figures/PMC3205276__F1.html
